prothoracic neuroblast NB3-5
Drosophila melanogaster, Alliance of Genome Resources curated wild-type expression

Any neuroblast NB3-5 (FBbt:00001375) that is part of some prothoracic segment (FBbt:00000017).

Identifier: FBbt:00049175
Synonyms: neuroblast 9 of prothoracic segment; neuroblast NB3-5 of prothoracic segment; prothoracic neuroblast 9; prothoracic neuroblast NB3-5; T1 neuroblast 9; T1 neuroblast NB3-5
Parent terms: is a thoracic neuroblast NB3-5; part of prothoracic segment

Genes expressed here (1):
- ham (hamlet): (embryonic stage 9, in situ reporter) PMID:28392108; (dorsal closure stage, in situ reporter) PMID:28392108; 9 more
